# animal organ development

Organism: Xenopus tropicalis
Source: Gene Ontology annotations
Aspect: biological process
Further genes annotated only to more specific terms: 603
Evidence codes: IBA biological aspect of ancestor; IEA electronic annotation; ISS sequence or structural similarity

Development of a tissue or tissues that work together to perform a specific function or functions. Development pertains to the process whose specific outcome is the progression of a structure over time, from its formation to the mature structure. Organs are commonly observed as visibly distinct structures, but may also exist as loosely associated clusters of cells that work together to perform a specific function or functions.

Genes annotated directly (1):
- nr6a1 (nuclear receptor subfamily 6 group A member 1): acts upstream of or within, ISS

Genes annotated directly: acts upstream of or within, IEA (86):
- adgrv1 (adhesion G protein-coupled receptor V1)
- agrn (agrin)
- alx4 (ALX homeobox 4)
- ascl3 (achaete-scute family bHLH transcription factor 3)
- ascl4
- celsr1 (cadherin EGF LAG seven-pass G-type receptor 1)
- cer1 (cerberus 1, DAN family BMP antagonist)
- dand5 (DAN domain family member 5, BMP antagonist)
- eif2b2 (eukaryotic translation initiation factor 2B subunit beta)
- eif2b4 (eukaryotic translation initiation factor 2B subunit delta)
- ereg (epiregulin)
- fgfr1 (fibroblast growth factor receptor 1)
- fgfr2 (fibroblast growth factor receptor 2)
- foxe1 (forkhead box E1)
- foxe3 (forkhead box E3)
- fras1 (Fraser extracellular matrix complex subunit 1)
- fzd3 (frizzled class receptor 3)
- gdf1 (growth differentiation factor 1)
- gdf3 (growth differentiation factor 3)
- gdnf (glial cell derived neurotrophic factor)
- gsc (goosecoid homeobox)
- hes5 (hes family bHLH transcription factor 5 gene 1)
- hes5.10 (hairy and enhancer of split 5 gene 10)
- hes5.2 (hairy and enhancer of split 5, gene 2)
- hes5.3 (hes family bHLH transcription factor 5, gene 3)
- hes5.4 (hairy and enhancer of split 5 gene 4)
- hes5.5 (hairy and enhancer of split 5 gene 5)
- hes5.7 (hairy and enhancer of split 5, gene 7)
- hes5.8 (hairy and enhancer of split 5, gene 8)
- hes5.9 (hairy and enhancer of split 5, gene 9)
- hgf (hepatocyte growth factor)
- hnf1b (HNF1 homeobox B)
- inhba (inhibin subunit beta A)
- insm1 (insulinoma associated 1)
- itf54 (intraflagellar transport 54)
- itgb1 (integrin subunit beta 1)
- LOC108647649 (fibrillin-1-like)
- lrp5 (LDL receptor related protein 5)
- megf8 (multiple EGF-like-domains 8)
- meis1 (Meis homeobox 1)
- meis2 (Meis homeobox 2)
- meis3 (Meis homeobox 3)
- mkks (MKKS centrosomal shuttling protein)
- nek8 (NIMA-related kinase 8)
- nkx2-1 (NK2 homeobox 1)
- nkx2-4 (NK2 homeobox 4)
- notch1 (notch 1 receptor)
- ntrk3 (neurotrophic receptor tyrosine kinase 3)
- nup133 (nucleoporin 133kDa)
- pax1 (paired box 1)
- pax2 (paired box 2)
- pax3 (paired box 3)
- pax5 (paired box 5)
- pax8 (paired box 8)
- pax9 (paired box 9)
- pbx1 (pre-B-cell leukemia homeobox 1)
- pbx2 (pre-B-cell leukemia homeobox 2)
- pbx3 (pre-B-cell leukemia homeobox 3)
- pknox1 (PBX/knotted 1 homeobox 1)
- pknox2 (PBX/knotted 1 homeobox 2)
- plxna2 (plexin A2)
- plxnd1 (plexin D1)
- rbpj (recombination signal binding protein for immunoglobulin kappa J region)
- scn5a (sodium channel, voltage gated, type V alpha subunit)
- shh (sonic hedgehog)
- six1 (SIX homeobox 1)
- slc2a10 (solute carrier family 2 (facilitated glucose transporter), member 10)
- slit2 (slit guidance ligand 2)
- slit3 (slit guidance ligand 3)
- tbc1d23 (TBC1 domain family member 23)
- tgif1 (TGFB induced factor homeobox 1)
- tgif2 (TGFB induced factor homeobox 2)
- tigd5 (tigger transposable element derived 5)
- ube3a (ubiquitin protein ligase E3A (human papilloma virus E6-associated protein, Angelman syndrome))
- ush2a (usherin)
- wdr11 (WD repeat domain 11)
- wnt10a (Wnt family member 10A)
- wnt10b (Wnt family member 10B)
- wnt2 (Wnt family member 2)
- wnt2b (Wnt family member 2B)
- wnt3 (Wnt family member 3)
- wnt3a (Wnt family member 3A)
- wnt3al (proto-oncogene Wnt-3 like)
- wnt7a (Wnt family member 7A)
- wnt7b (Wnt family member 7B)
- wnt7c (wingless-type MMTV integration site family, member 7c)

Genes annotated directly: involved in, IBA (10):
tlx1 gh2 sobp fmr1 frx1l tlx2 fxr1 nrg3 rai2 tlx3

Identifier: GO:0048513
Synonyms: development of an organ; organogenesis
Parent terms: is a animal gross anatomical part developmental process
Child terms with annotated genes: kidney development (40); brain development (95); sensory organ development (166); heart development (122); muscle organ development (36); gonad development (11); animal organ morphogenesis (161); respiratory tube development (3); lung development (3); pancreas development (15); biomineral tissue development (14); skin development (26); maintenance of animal organ identity (1); hematopoietic or lymphoid organ development (3); embryonic organ development (60); gland development (19); animal organ maturation (2); cartilage development (24); bone development (15); mesenchyme development (58); adipose tissue development (1)
